# LB1047-RCC

Organism: Homo sapiens
Source: Harmonizome dataset Sanger Dependency Map Cancer Cell Line Proteomics
Set type: cell line
Association: gene-cell line associations by differential expression of genes across cell lines
Measurement: protein expression by mass spectrometry

Higher abundance (98):
MAST4, CYB5A, TGM2, SPICE1, PCBD1, RNF213, PFKP, ETV6, G6PD, IL18, HSPA2, QPRT, HMGA1, GLS2, SRXN1, SNAP23, KTN1, LACTB2, NELFE, AKR1D1, PTER, METAP2, USO1, GSTM3, USP8,
CRYZ, AKR1C3, ADAM10, LXN, UGDH, GCLM, LACTB, SIRAL1, PAWR, ACBD3, RDH10, ABCC1, ANO6, PPP6R2, LOC105371637, STXBP3, PHF20L1, SNX2, ADGB, LOC105376613, PROSER2, PLCB4, SH2D3C, IMPA2, CD55,
SNX6, STAT3, PPOX, TXNRD1, AKR1B1, GLS, ALDH1B1, PKN2, TRIOBP, MEF2B, AGL, ACADL, PML, TNFAIP2, SETDB1, ZNF318, MAN2C1, YARS2, HEBP1, NPEPPS, SNCG, PTGR1, EHD4, ARL1, BLM,
SMAD3, TPM1, WDR54, TRAM1, SLC25A3, VPS18, COL4A2, GSR, EFHD2, OFD1, TKTL2, CSRP2, VPS26A, LPP, NT5C2, CISD1, MYO1G, PRKAG1, IL18R1, ACO1, TP53I3, ITGB3, ESRRB

Lower abundance (99):
- AFF4 (ALF transcription elongation factor 4)
- AKT2 (AKT serine/threonine kinase 2)
- APOA1 (apolipoprotein A1)
- ARHGAP35 (Rho GTPase activating protein 35)
- ARMC6 (armadillo repeat containing 6)
- ASXL3 (ASXL transcriptional regulator 3)
- AVL9 (AVL9 cell migration associated)
- C19orf25 (chromosome 19 open reading frame 25)
- C2CD2 (C2 calcium dependent domain containing 2)
- CAAP1 (caspase activity and apoptosis inhibitor 1)
- CCDC88C (coiled-coil and HOOK domain protein 88C)
- CD81 (CD81 molecule)
- CDCA8 (cell division cycle associated 8)
- CENPU (centromere protein U)
- CGN (cingulin)
- CHGB (chromogranin B)
- COL7A1 (collagen type VII alpha 1 chain)
- COQ6 (coenzyme Q6, monooxygenase)
- CPVL (carboxypeptidase vitellogenic like)
- DDR1 (discoidin domain receptor tyrosine kinase 1)
- EIF1AD (eukaryotic translation initiation factor 1A domain containing)
- EML2 (EMAP like 2)
- EPHB2 (EPH receptor B2)
- EPM2AIP1 (EPM2A interacting protein 1)
- EPPK1 (epiplakin 1)
- ESRP1 (epithelial splicing regulatory protein 1)
- EVPL (envoplakin)
- F2 (coagulation factor II, thrombin)
- FAM174A (family with sequence similarity 174 member A)
- FAM177A1 (family with sequence similarity 177 member A1)
- FGFRL1 (fibroblast growth factor receptor like 1)
- GATAD2A (GATA zinc finger domain containing 2A)
- GGA1 (golgi associated, gamma adaptin ear containing, ARF binding protein 1)
- GRB10 (growth factor receptor bound protein 10)
- GRP (gastrin releasing peptide)
- GSTZ1 (glutathione S-transferase zeta 1)
- GUSB (glucuronidase beta)
- HEATR5B (HEAT repeat containing 5B)
- HOXD3 (homeobox D3)
- INTS2 (integrator complex subunit 2)
- IRF9 (interferon regulatory factor 9)
- KDM4E (lysine demethylase 4E)
- KIF20A (kinesin family member 20A)
- KRAS (KRas proto-oncogene, GTPase)
- KRT3 (keratin 3)
- KRT79 (keratin 79)
- LAGE3 (L antigen family member 3)
- LOC646626
- LYSMD1 (LysM domain containing 1)
- MALT1 (MALT1 paracaspase)
- MED10 (mediator complex subunit 10)
- MIX23 (mitochondrial matrix import factor 23)
- MMP7 (matrix metallopeptidase 7)
- MYO9B (myosin IXB)
- NAT14 (N-acetyltransferase 14 (putative))
- NCAPD3 (non-SMC condensin II complex subunit D3)
- NHLRC3 (NHL repeat containing 3)
- NHSL1 (NHS like 1)
- NKIRAS1 (NFKB inhibitor interacting Ras like 1)
- NOAZFP (nucleolar atypical zinc finger)
- NR2C2 (nuclear receptor subfamily 2 group C member 2)
- NSUN5 (NOP2/Sun RNA methyltransferase 5)
- NUP188 (nucleoporin 188)
- PAXBP1 (PAX3 and PAX7 binding protein 1)
- PHRF1 (PHD and ring finger domains 1)
- POLR2K (RNA polymerase II, I and III subunit K)
- POLRMT (RNA polymerase mitochondrial)
- PPP1R3E (protein phosphatase 1 regulatory subunit 3E)
- PRKACA (protein kinase cAMP-activated catalytic subunit alpha)
- PSMG3 (proteasome assembly chaperone 3)
- PTPRN2 (protein tyrosine phosphatase receptor type N2)
- PXDN (peroxidasin)
- RAB1C (RAB1C, member RAS oncogene family (pseudogene))
- RASAL2 (RAS protein activator like 2)
- RNA5SP422 (RNA, 5S ribosomal pseudogene 422)
- RNF25 (ring finger protein 25)
- RNF5 (ring finger protein 5)
- RPS19P3 (ribosomal protein S19 pseudogene 3)
- SART1 (spliceosome associated factor 1, recruiter of U4/U6.U5 tri-snRNP)
- SLC67A1 (solute carrier family 67 member 1)
- SLC7A1 (solute carrier family 7 member 1)
- SMARCE1 (SWI/SNF related BAF chromatin remodeling complex subunit E1)
- SMG6 (SMG6 nonsense mediated mRNA decay factor)
- SS18 (SS18 subunit of BAF chromatin remodeling complex)
- SUGP1 (SURP and G-patch domain containing 1)
- TAF5 (TATA-box binding protein associated factor 5)
- TMEM126B (transmembrane protein 126B)
- TMEM209 (transmembrane protein 209)
- TOMM6 (translocase of outer mitochondrial membrane 6)
- TRAF2 (TNF receptor associated factor 2)
- TRAPPC4 (trafficking protein particle complex subunit 4)
- TRIP12 (thyroid hormone receptor interactor 12)
- TRMT61A (tRNA methyltransferase 61A)
- WTAP (WT1 associated protein)
- YTHDC2 (YTH N6-methyladenosine RNA binding protein C2)
- ZFTRAF1 (zinc finger TRAF-type and ring finger containing 1)
- ZMAT2 (zinc finger matrin-type 2)
- ZNF148 (zinc finger protein 148)
- ZNF362 (zinc finger protein 362)

Link: https://cellmodelpassports.sanger.ac.uk/passports/SIDM00187
